Organism: Rattus norvegicus
Source: Alliance of Genome Resources disease annotations
Evidence codes: IEA electronic annotation

Associated genes (1):
- Ripor2 (RHO family interacting cell polarization regulator 2): implicated via orthology, IEA based on RIPOR2 (Hsa)

Disease: autosomal dominant nonsyndromic deafness 21
An autosomal dominant nonsyndromic deafness that has material basis in variation in the chromosome region 6p24.1-p22.3.
Identifier: DOID:0110551
Synonyms: autosomal dominant deafness 21; autosomal dominant nonsyndromic hearing loss 21; DFNA21
Parent terms: is a autosomal dominant nonsyndromic deafness
